Relations of Homo sapiens CMTR2 in curated interaction databases, through Pathway Commons

CMTR2 interacts with A2ML1 (BioGRID) [PMID 35831314]; AACS (BioGRID) [PMID 35831314]; DDX39A (BioGRID) [PMID 32393512]; FBXO7 (BioGRID) [PMID 27503909]; GGA3 (BioGRID) [PMID 35831314]; HSPD1 (IntAct/BioGRID) [PMID 30021884]; PARVA (BioGRID) [PMID 26344197]; PRXL2B (BioGRID) [PMID 35831314]; SNRNP70 (IntAct/BioGRID) [PMID 28514442, 33961781]; SNRPA (BioGRID) [PMID 35271311]; SNRPB (BioGRID) [PMID 33961781, 35271311]; SNRPC (BioGRID) [PMID 33961781, 35271311]; SNRPD2 (BioGRID) [PMID 35271311]; SNRPD3 (BioGRID) [PMID 33961781]; SNRPE (IntAct/BioGRID) [PMID 28514442, 33961781]; SNRPF (IntAct/BioGRID) [PMID 28514442, 33961781, 35271311]; SNRPG (BioGRID) [PMID 28514442, 33961781]; SNRPGP15 (IntAct) [PMID 28514442]; SNRPN (IntAct/BioGRID) [PMID 28514442, 33961781]; ZC3HAV1 (BioGRID) [PMID 35831314].